Organism: Homo sapiens
Source: Harmonizome dataset HMDB Metabolites of Enzymes
Set type: metabolite
Association: protein-metabolite associations by manual literature curation
Measurement: association by literature curation

Genes (34):
- APOA1 (apolipoprotein A1)
- APOA4 (apolipoprotein A4)
- APOA5 (apolipoprotein A5)
- APOB (apolipoprotein B)
- APOC3 (apolipoprotein C3)
- APOE (apolipoprotein E)
- CD36 (CD36 molecule (CD36 blood group))
- CEL (carboxyl ester lipase)
- CES1 (carboxylesterase 1)
- CETP (cholesteryl ester transfer protein)
- CPT1A (carnitine palmitoyltransferase 1A)
- CPT1B (carnitine palmitoyltransferase 1B)
- CPT2 (carnitine palmitoyltransferase 2)
- DGAT1 (diacylglycerol O-acyltransferase 1)
- DGAT2 (diacylglycerol O-acyltransferase 2)
- LIPA (lipase A, lysosomal acid type)
- LIPC (lipase C, hepatic type)
- LIPE (lipase E, hormone sensitive type)
- LIPF (lipase F, gastric type)
- LIPG (lipase G, endothelial type)
- LPL (lipoprotein lipase)
- MGLL (monoglyceride lipase)
- MOGAT1 (monoacylglycerol O-acyltransferase 1)
- MOGAT2 (monoacylglycerol O-acyltransferase 2)
- MOGAT3 (monoacylglycerol O-acyltransferase 3)
- MTTP (microsomal triglyceride transfer protein)
- P4HB (prolyl 4-hydroxylase subunit beta)
- PLB1 (phospholipase B1)
- PNLIP (pancreatic lipase)
- PNLIPRP1 (pancreatic lipase related protein 1)
- PNLIPRP2 (pancreatic lipase related protein 2 (gene/pseudogene))
- PNPLA3 (patatin like domain 3, 1-acylglycerol-3-phosphate O-acyltransferase)
- PNPLA4 (patatin like domain 4, phospholipase and triacylglycerol lipase)
- SLC27A1 (solute carrier family 27 member 1)

Gene set: TG(18:3(6Z,9Z,12Z)/20:5(5Z,8Z,11Z,14Z,17Z)/20:3n6)
Link: http://www.hmdb.ca/metabolites/HMDB53211
